Gene set: c21-steroid hormone metabolic process
Species: Homo sapiens
Database: Harmonizome dataset GO Biological Process Annotations 2015
Description: The chemical reactions and pathways involving C21-steroid hormones, steroid compounds containing 21 carbons which function as hormones. (Gene Ontology, GO_0008207)
Link: http://amigo.geneontology.org/amigo/term/GO:0008207
Set type: biological process

Genes (23):
ADM, AFP, AKR1B1, AKR1C1, AKR1C2, AKR1C3, AKR1D1, CACNA1H, CYP11A1, CYP11B1, CYP11B2, CYP17A1, DHRS2, DHRS9, FDX1, FDX2, FDXR, FSHB, LHB, STAR, STARD3, STARD5, STAT5B
